Organism: Homo sapiens
Source: Harmonizome dataset GeneRIF Biological Term Annotations
Set type: biological term
Association: gene-biological term associations from literature-supported statements describing functions of genes
Measurement: association by literature curation

Genes (36):
APOH AQP4 BAX BRAF CD19 CFP CNTNAP2 CXCR3 DDX41 DSG3 F2RL1 F8 FCGR2B FCGR3A FCRL5 GAPDH GPI GZMB HLA-A HLA-G IFN1@ IFNG IL21 KIR2DL4 MC4R
MUSK NOD1 NOD2 PRTN3 RPS6 SLC30A8 SNRNP70 SNX2 SPAG16 TNF TP53

Gene set: abs
